Phenotype: diaphragmatic hernia
Species: Mus musculus
Database: Mouse Genome Informatics, Mammalian Phenotype annotations of single-gene genotypes
Description: protrusion of abdominal contents into the thoracic cavity through a hole in the diaphragm
Identifier: MP:0003924
Synonyms: herniated diaphragm
Parent terms: is a abnormal diaphragm morphology

Genes whose perturbation gives this phenotype (32):
- b2b1528Clo: b2b1528Clo/b2b1528Clo
- b2b2140Clo: b2b2140Clo/b2b2140Clo
- b2b370Clo: b2b370Clo/b2b370Clo
- Chat (choline O-acetyltransferase): Chat<tm1.1Jrs>/Chat<tm1.1Jrs> PMID:12441053
- Chtop (chromatin target of PRMT1): Chtop<tm1a(EUCOMM)Wtsi>/Chtop<tm1a(EUCOMM)Wtsi>
- Dnase2a (deoxyribonuclease II alpha): Dnase2a<tm1Aea>/Dnase2a<tm1Aea> PMID:12181746
- Efemp2 (epidermal growth factor-containing fibulin-like extracellular matrix protein 2): Efemp2<tm1.2Tynk>/Efemp2<tm1.2Tynk> PMID:19855011
- Fbn1 (fibrillin 1): Fbn1<tm2Rmz>/Fbn1<tm2Rmz> PMID:10097121; Fbn1<tm3Rmz>/Fbn1<tm3Rmz> PMID:16407178
- Fgf10 (fibroblast growth factor 10): Fgf10<tm1Ska>/Fgf10<tm1Ska> PMID:12388344
- Fgfrl1 (fibroblast growth factor receptor-like 1): Fgfrl1<tm1True>/Fgfrl1<tm1True> PMID:17986259
- Foxh1 (forkhead box H1): Foxh1<b2b2662Clo>/Foxh1<b2b2662Clo>
- Frem1 (Fras1 related extracellular matrix protein 1): Frem1<eyes2>/Frem1<eyes2> PMID:23221805
- Frem2 (Fras1 related extracellular matrix protein 2): Frem2<b2b3270Clo>/Frem2<b2b3270Clo>
- Fuz (fuzzy planar cell polarity protein): Fuz<b2b1273Clo>/Fuz<b2b1273Clo>
- Gata4 (GATA binding protein 4): Gata4<tm1Eno>/Gata4<+> PMID:22723016; Gata4<tm1.2Wtp>/Gata4<+> PMID:17069789
- Hlx (H2.0-like homeobox): Hlx<tm1Rph>/Hlx<tm1Rph> PMID:8557196
- Hoxb4 (homeobox B4): Hoxb4<tm1Bay>/Hoxb4<tm1Bay> PMID:8097432; Hoxb4<tm1Nrm>/Hoxb4<tm1Nrm> PMID:11518511
- Kif7 (kinesin family member 7): Kif7<maki>/Kif7<maki> PMID:23650387; Kif7<dda>/Kif7<dda> PMID:23650387
- Kl (klotho): Kl<m1Anu>/Kl<m1Anu>
- Lox (lysyl oxidase): Lox<tm1Ikh>/Lox<tm1Ikh> PMID:12473682; Lox<tm1Soin>/Lox<tm1Soin> PMID:16192629; Lox<b2b370.2Clo>/Lox<b2b370.2Clo>
- Lrp1 (low density lipoprotein receptor-related protein 1): Lrp1<b2b1554Clo>/Lrp1<b2b1554Clo>
- Met (met proto-oncogene, receptor tyrosine kinase): Met<tm1Cbm>/Met<tm1Cbm> PMID:12388344
- Morc2a (microrchidia 2A): Morc2a<em1(IMPC)Wtsi>/Morc2a<em1(IMPC)Wtsi>
- Myh10 (myosin, heavy polypeptide 10, non-muscle): Myh10<tm3.1Rsad>/Myh10<tm3.1Rsad> PMID:24825879; Myh10<tm3.1Rsad>/Myh10<+> PMID:24825879
- Pbx1 (pre B cell leukemia homeobox 1): Pbx1<tm1Mlc>/Pbx1<tm1Mlc> PMID:22315423
- Pdgfra (platelet derived growth factor receptor, alpha polypeptide): Pdgfra<tm2Sor>/Pdgfra<tm2Sor> PMID:17568391
- Pls3 (plastin 3 (T-isoform)): Pls3<em1Bult>/Pls3<em1Bult> PMID:37751738; Pls3<em1Bult>/Y PMID:37751738
- Sh3pxd2a (SH3 and PX domains 2A): Sh3pxd2a<tm1b(EUCOMM)Wtsi>/Sh3pxd2a<tm1b(EUCOMM)Wtsi>
- Slit3 (slit guidance ligand 3): Slit3<tm1Dor>/Slit3<tm1Dor> PMID:12702769; Slit3<tm1.1Dor>/Slit3<tm1.1Dor> PMID:12702769; Slit3<Gt(OST106158)Lex>/Slit3<Gt(OST106158)Lex> PMID:14550534; 1 more
- Sox7 (SRY (sex determining region Y)-box 7): Sox7<tm1.1Dsco>/Sox7<+> PMID:22723016
- Wdr35 (WD repeat domain 35): Wdr35<yeti>/Wdr35<yeti> PMID:21473986
- Wt1 (WT1 transcription factor): Wt1<tm1Jae>/Wt1<tm1Jae> PMID:8395349; Wt1<tm1Jae>/Wt1<tm1Jae> PMID:17071579
